Organism: Homo sapiens
Source: miEAA, GO Annotations indirect mature

microRNAs (184):
hsa-miR-124-3p, hsa-miR-5192, hsa-miR-6783-5p, hsa-miR-5579-3p, hsa-miR-564, hsa-miR-93-3p, hsa-miR-640, hsa-miR-22-3p, hsa-miR-4763-3p, hsa-miR-1225-3p, hsa-miR-199a-5p, hsa-miR-2278, hsa-miR-4739, hsa-miR-8082, hsa-miR-92a-2-5p, hsa-miR-6889-5p, hsa-miR-301b-3p, hsa-miR-7111-5p, hsa-miR-5010-5p, hsa-miR-6738-5p, hsa-miR-6852-5p, hsa-miR-1252-3p, hsa-miR-4749-5p, hsa-miR-3141, hsa-miR-3652,
hsa-miR-1307-3p, hsa-miR-6870-5p, hsa-miR-6514-5p, hsa-miR-4295, hsa-miR-8055, hsa-miR-4533, hsa-miR-6777-5p, hsa-miR-183-5p, hsa-miR-6088, hsa-miR-4472, hsa-miR-8079, hsa-miR-1321, hsa-miR-4693-3p, hsa-miR-122-5p, hsa-miR-1343-3p, hsa-miR-342-3p, hsa-miR-3198, hsa-miR-3664-3p, hsa-miR-4430, hsa-miR-1245a, hsa-miR-1908-5p, hsa-miR-5681a, hsa-miR-6787-5p, hsa-miR-3135b, hsa-let-7a-5p,
hsa-miR-4706, hsa-miR-1914-3p, hsa-miR-148a-5p, hsa-miR-106a-3p, hsa-miR-423-3p, hsa-miR-4476, hsa-miR-6783-3p, hsa-miR-500b-3p, hsa-miR-765, hsa-miR-3662, hsa-miR-3666, hsa-miR-150-3p, hsa-miR-608, hsa-miR-26b-5p, hsa-miR-6847-5p, hsa-miR-149-3p, hsa-miR-1910-5p, hsa-miR-516a-5p, hsa-miR-320a-3p, hsa-miR-6771-3p, hsa-miR-130a-3p, hsa-miR-6842-5p, hsa-miR-21-5p, hsa-miR-216a-5p, hsa-miR-6806-3p,
hsa-miR-193b-3p, hsa-miR-6722-3p, hsa-miR-5699-5p, hsa-miR-4539, hsa-miR-4708-5p, hsa-miR-3691-3p, hsa-miR-504-3p, hsa-miR-4525, hsa-miR-4728-5p, hsa-miR-412-3p, hsa-miR-335-5p, hsa-miR-6732-5p, hsa-miR-6766-5p, hsa-miR-129-5p, hsa-miR-5194, hsa-miR-4790-5p, hsa-miR-3646, hsa-miR-3928-5p, hsa-miR-6782-5p, hsa-miR-4257, hsa-miR-4518, hsa-miR-30b-5p, hsa-miR-30c-5p, hsa-miR-5698, hsa-miR-7110-5p,
hsa-miR-6849-3p, hsa-miR-1266-5p, hsa-miR-4468, hsa-miR-3124-3p, hsa-miR-1245b-3p, hsa-miR-4779, hsa-miR-6731-5p, hsa-miR-4447, hsa-miR-6742-3p, hsa-miR-10a-5p, hsa-miR-5008-5p, hsa-miR-3179, hsa-miR-6838-3p, hsa-miR-378a-5p, hsa-miR-4651, hsa-miR-7847-3p, hsa-miR-518a-3p, hsa-miR-149-5p, hsa-miR-6752-5p, hsa-miR-4749-3p, hsa-miR-663a, hsa-miR-193a-3p, hsa-miR-4534, hsa-miR-3148, hsa-miR-1285-5p,
hsa-miR-1275, hsa-miR-4638-5p, hsa-miR-3116, hsa-miR-6883-5p, hsa-miR-766-5p, hsa-miR-4770, hsa-miR-6785-5p, hsa-miR-7843-3p, hsa-miR-484, hsa-miR-6894-5p, hsa-miR-4723-5p, hsa-miR-130b-3p, hsa-miR-203a-3p, hsa-miR-6825-5p, hsa-miR-4315, hsa-miR-375-3p, hsa-miR-16-5p, hsa-miR-8085, hsa-miR-4294, hsa-miR-454-3p, hsa-miR-4756-5p, hsa-miR-6716-3p, hsa-miR-301a-3p, hsa-miR-143-3p, hsa-miR-625-5p,
hsa-miR-637, hsa-miR-875-3p, hsa-miR-4428, hsa-miR-5197-3p, hsa-miR-6756-5p, hsa-miR-1207-5p, hsa-miR-939-3p, hsa-miR-6721-5p, hsa-miR-6879-3p, hsa-miR-7154-3p, hsa-miR-6878-5p, hsa-miR-1-3p, hsa-miR-486-3p, hsa-miR-5197-5p, hsa-miR-874-5p, hsa-miR-3175, hsa-miR-6846-5p, hsa-miR-6124, hsa-miR-4635, hsa-miR-4665-5p, hsa-miR-127-5p, hsa-miR-1237-5p, hsa-miR-1289, hsa-miR-150-5p, hsa-miR-665,
hsa-miR-4309, hsa-miR-6876-5p, hsa-miR-4488, hsa-miR-1304-3p, hsa-miR-30a-3p, hsa-miR-1253, hsa-miR-6848-5p, hsa-miR-4697-5p, hsa-miR-1909-3p

microRNA set: positive regulation of dendritic cell chemotaxis (GO:2000510)
